Organism: Homo sapiens
Source: DrugCentral

Targets (36):
- CHRM2 (cholinergic receptor muscarinic 2): pKi 7.013; gpcr
- CHRNA1 (cholinergic receptor nicotinic alpha 1 subunit): antagonist; mechanism of action; pIC50 7.62; ion channel
- CHRNA2 (cholinergic receptor nicotinic alpha 2 subunit): pIC50 7.38; ion channel
- CHRNA3 (cholinergic receptor nicotinic alpha 3 subunit): pIC50 5.7; ion channel
- CHRNA4 (cholinergic receptor nicotinic alpha 4 subunit): pKi 5.579; ion channel
- CHRNA7 (cholinergic receptor nicotinic alpha 7 subunit): pIC50 5.51; ion channel
- CHRNB1 (cholinergic receptor nicotinic beta 1 subunit): antagonist; mechanism of action; pIC50 7.62; ion channel
- CHRNB2 (cholinergic receptor nicotinic beta 2 subunit): pIC50 7.38; ion channel
- CHRNB4 (cholinergic receptor nicotinic beta 4 subunit): pIC50 5.7; ion channel
- CHRND (cholinergic receptor nicotinic delta subunit): antagonist; mechanism of action; pIC50 7.62; ion channel
- CHRNG (cholinergic receptor nicotinic gamma subunit): pIC50 7.09; ion channel
- GABRA1 (gamma-aminobutyric acid type A receptor subunit alpha1): pIC50 4.24; ion channel
- GABRA2 (gamma-aminobutyric acid type A receptor subunit alpha2): pIC50 4.24; ion channel
- GABRA3 (gamma-aminobutyric acid type A receptor subunit alpha3): pIC50 4.24; ion channel
- GABRA4 (gamma-aminobutyric acid type A receptor subunit alpha4): pIC50 4.24; ion channel
- GABRA5 (gamma-aminobutyric acid type A receptor subunit alpha5): pIC50 4.24; ion channel
- GABRA6 (gamma-aminobutyric acid type A receptor subunit alpha6): pIC50 4.24; ion channel
- GABRB1 (gamma-aminobutyric acid type A receptor subunit beta1): pIC50 4.24; ion channel
- GABRB2 (gamma-aminobutyric acid type A receptor subunit beta2): pIC50 4.24; ion channel
- GABRB3 (gamma-aminobutyric acid type A receptor subunit beta3): pIC50 4.24; ion channel
- GABRD (gamma-aminobutyric acid type A receptor subunit delta): pIC50 4.24; ion channel
- GABRE (gamma-aminobutyric acid type A receptor subunit epsilon): pIC50 4.24; ion channel
- GABRG1 (gamma-aminobutyric acid type A receptor subunit gamma1): pIC50 4.24; ion channel
- GABRG2 (gamma-aminobutyric acid type A receptor subunit gamma2): pIC50 4.24; ion channel
- GABRG3 (gamma-aminobutyric acid type A receptor subunit gamma3): pIC50 4.24; ion channel
- GABRP (gamma-aminobutyric acid type A receptor subunit pi): pIC50 4.24; ion channel
- GABRQ (gamma-aminobutyric acid type A receptor subunit theta): pIC50 4.24; ion channel
- HTR3A (5-hydroxytryptamine receptor 3A): pKi 7.06; ion channel
- HTR3B (5-hydroxytryptamine receptor 3B): antagonist; pKi 4.5; ion channel
- KCNN1 (potassium calcium-activated channel subfamily N member 1): blocker; pIC50 4.6; ion channel
- KCNN2 (potassium calcium-activated channel subfamily N member 2): blocker; pIC50 5.7; ion channel
- KCNN3 (potassium calcium-activated channel subfamily N member 3): blocker; pIC50 4.5; ion channel
- SLC22A2 (solute carrier family 22 member 2): pIC50 4.1; transporter
- SLC47A1 (solute carrier family 47 member 1): pIC50 5.03; transporter
- SLC47A2 (solute carrier family 47 member 2): pIC50 4.26; transporter
- ZACN (zinc activated ion channel): pIC50 5.2; ion channel

Compound: tubocurarine
